RILUZOLE
Homo sapiens, Probes & Drugs

Targets (45):
- ADORA3 (adenosine A3 receptor): biochemical pActivity 4.53
- ALOX15 (arachidonate 15-lipoxygenase): biochemical pActivity 4.8
- BLM (BLM RecQ like helicase): biochemical pActivity 4.25
- CYP1A2 (cytochrome P450 family 1 subfamily A member 2): biochemical pActivity 6.35
- CYP3A4 (cytochrome P450 family 3 subfamily A member 4): biochemical pActivity 4.5
- GAA (alpha glucosidase): biochemical pActivity 5.25
- GMNN (geminin DNA replication inhibitor): biochemical pActivity 4.75
- HSD17B10 (hydroxysteroid 17-beta dehydrogenase 10): biochemical pActivity 4.6
- KCND2 (potassium voltage-gated channel subfamily D member 2): blocker
- KCND3 (potassium voltage-gated channel subfamily D member 3): blocker
- KCNH2 (potassium voltage-gated channel subfamily H member 2): inhibitor; biochemical pActivity 4.3
- KCNK2 (potassium two pore domain channel subfamily K member 2): activator
- KCNK4 (potassium two pore domain channel subfamily K member 4): activator
- KCNN1 (potassium calcium-activated channel subfamily N member 1): agonist; biochemical pActivity 4.68
- KCNN2 (potassium calcium-activated channel subfamily N member 2): agonist; biochemical pActivity 4.89
- KCNN3 (potassium calcium-activated channel subfamily N member 3): agonist; biochemical pActivity 4.9
- KCNN4 (potassium calcium-activated channel subfamily N member 4): activator; biochemical pActivity 5.7
- LMNA (lamin A/C): biochemical pActivity 4.95
- MAPK1 (mitogen-activated protein kinase 1): biochemical pActivity 5.25
- NFKB1 (nuclear factor kappa B subunit 1): biochemical pActivity 4.9
- NPC1 (NPC intracellular cholesterol transporter 1): biochemical pActivity 5.27
- PDE4D (phosphodiesterase 4D): biochemical pActivity 4.85
- PHKA2 (phosphorylase kinase regulatory subunit alpha 2): biochemical pActivity 4.7
- PKM (pyruvate kinase M1/2): biochemical pActivity 4.6
- PMP22 (peripheral myelin protein 22): biochemical pActivity 4.32
- PTR1: biochemical pActivity 4.3
- RAB9A (RAB9A, member RAS oncogene family): biochemical pActivity 5.22
- RORC (RAR related orphan receptor C): biochemical pActivity 5.32
- RYR2 (ryanodine receptor 2): cellular pActivity 5.0
- SCN10A (sodium voltage-gated channel alpha subunit 10): blocker; drug target
- SCN11A (sodium voltage-gated channel alpha subunit 11): blocker; drug target
- SCN1A (sodium voltage-gated channel alpha subunit 1): blocker; drug target
- SCN2A (sodium voltage-gated channel alpha subunit 2): biochemical pActivity 5.33; cellular pActivity 5.66
- SCN3A (sodium voltage-gated channel alpha subunit 3): blocker; drug target
- SCN4A (sodium voltage-gated channel alpha subunit 4): cellular pActivity 4.24
- SCN5A (sodium voltage-gated channel alpha subunit 5): inhibitor; cellular pActivity 4.68
- SCN7A (sodium voltage-gated channel alpha subunit 7): blocker; drug target
- SCN8A (sodium voltage-gated channel alpha subunit 8): blocker; drug target
- SCN9A (sodium voltage-gated channel alpha subunit 9): cellular pActivity 4.32
- SLC6A2 (solute carrier family 6 member 2): biochemical pActivity 5.15; cellular pActivity 5.76
- SLC6A3 (solute carrier family 6 member 3): biochemical pActivity 4.73
- SLC7A11 (solute carrier family 7 member 11): inducer
- SMN1 (survival of motor neuron 1, telomeric): biochemical pActivity 4.6
- TP53 (tumor protein p53): biochemical pActivity 4.7
- TRPC5 (transient receptor potential cation channel subfamily C member 5): activator; biochemical pActivity 5.04
